Sez6
Mus musculus, miEAA, miRTarBase mature

microRNAs (2):
- mmu-miR-24-3p
- mmu-miR-149-5p
